Organism: Homo sapiens
Source: MSigDB 2026.2.Hs, Human Phenotype Ontology

Members (8):
- COLEC11 (collectin subfamily member 11)
- EFEMP2 (EGF-like fibulin extracellular matrix protein 2)
- HRAS (HRas proto-oncogene, GTPase)
- NFIX (nuclear factor I X)
- NRAS (NRAS proto-oncogene, GTPase)
- PEX19 (peroxisomal biogenesis factor 19)
- RECQL (RecQ like helicase)
- TRIM33 (tripartite motif containing 33)

Gene set: HP_PROMINENCE_OF_THE_PREMAXILLA
Prominence of the premaxilla. Prominent positioning of the premaxilla in relation to the rest of the maxilla, the facial skeleton, or mandible. Not necessarily caused by an increase in size (hypertrophy of) the premaxilla. [https://orcid.org/0000-0001-5889-4463, https://orcid.org/0009-0006-4530-3154, PMID:19125436]
Exact source: HP:0010759
